phenylethanolamine N-methyltransferase activity
Mus musculus, Gene Ontology annotations

Catalysis of the reaction: S-adenosyl-L-methionine + phenylethanolamine = S-adenosyl-L-homocysteine + N-methylphenylethanolamine.

Identifier: GO:0004603
Parent terms: is a N-methyltransferase activity; is a S-adenosylmethionine-dependent methyltransferase activity
Aspect: molecular function
Evidence codes: IBA biological aspect of ancestor; IDA direct assay; IEA electronic annotation; ISO sequence orthology; ISS sequence or structural similarity

Genes annotated directly (1):
- Pnmt (phenylethanolamine-N-methyltransferase): enables, IDA PMID:17698731; IEA; ISS; IBA; 1 more
